Organism: Rattus norvegicus
Source: miEAA, miRWalk Pathways mature

microRNAs (11):
rno-miR-497-5p, rno-miR-128-3p, rno-miR-29c-3p, rno-miR-290, rno-miR-30a-5p, rno-miR-328a-3p, rno-miR-298-5p, rno-miR-24-3p, rno-miR-146a-5p, rno-miR-29b-3p, rno-miR-29a-3p

microRNA set: P00044 Nicotinic acetylcholine receptor signaling pathway
